Neural Crest Cell Undefined Human
Homo sapiens, Enrichr library CellMarker 2024

Set type: marker genes of a cell type
Resource: http://bio-bigdata.hrbmu.edu.cn/CellMarker/

Genes (10):
- BMP4 (bone morphogenetic protein 4)
- BMP7 (bone morphogenetic protein 7)
- CHD7 (chromodomain helicase DNA binding protein 7)
- CSPG4 (chondroitin sulfate proteoglycan 4)
- FOXD3 (forkhead box D3)
- NGFR (nerve growth factor receptor)
- NOTCH1 (notch receptor 1)
- NOTCH2 (notch receptor 2)
- PAX3 (paired box 3)
- SOX10 (SRY-box transcription factor 10)
